Disease: familial hypertryptophanemia
Species: Xenopus tropicalis
Database: Alliance of Genome Resources disease annotations
Description: An amino acid metabolic disorder characterized by elevated urine and plasma tryptophan levels that has material basis in homozygous or compound heterozygous mutation in the TDO2 gene on chromosome 4q32.1.
Identifier: DOID:0111703
Synonyms: Hypertryptophanemia; HYPTRP
Parent terms: is a autosomal recessive disease; is a amino acid metabolic disorder
Evidence codes: IEA electronic annotation

Associated genes (1):
- tdo2 (tryptophan 2,3-dioxygenase): implicated via orthology, IEA based on TDO2 (Hsa)
